# Status epilepticus without prominent motor symptoms

Organism: Homo sapiens
Source: Human Phenotype Ontology gene annotations

There is inconclusive evidence to precisely define the duration of the seizure; however, based on current evidence an operational threshold of 10 minutes is appropriate as beyond this a seizure is likely to be more prolonged. The individual may or may not be aware or in coma.

Genes with this phenotype in their diseases (13):
- ADORA2A (adenosine A2a receptor): Acute encephalopathy with biphasic seizures and late reduced diffusion (ORPHA:363549, occasional)
- CHD2 (chromodomain helicase DNA binding protein 2): developmental and epileptic encephalopathy 94 (OMIM:615369, 2/6)
- CLN6 (CLN6 transmembrane ER protein): ceroid lipofuscinosis, neuronal, 6B (Kufs type) (OMIM:204300, 1/14)
- GABRA1 (gamma-aminobutyric acid type A receptor subunit alpha1): Dravet syndrome (ORPHA:33069, occasional)
- GABRG2 (gamma-aminobutyric acid type A receptor subunit gamma2): Dravet syndrome (ORPHA:33069, occasional)
- HNRNPU (heterogeneous nuclear ribonucleoprotein U): developmental and epileptic encephalopathy, 54 (OMIM:617391, 1/1)
- PCDH19 (protocadherin 19): Dravet syndrome (ORPHA:33069, occasional)
- SCN1A (sodium voltage-gated channel alpha subunit 1): developmental and epileptic encephalopathy 6B (OMIM:619317, 4/9); Dravet syndrome (ORPHA:33069, occasional)
- SCN1B (sodium voltage-gated channel beta subunit 1): Dravet syndrome (ORPHA:33069, occasional)
- SCN2A (sodium voltage-gated channel alpha subunit 2): Dravet syndrome (ORPHA:33069, occasional)
- SCN9A (sodium voltage-gated channel alpha subunit 9): Dravet syndrome (ORPHA:33069, occasional)
- SLC1A2 (solute carrier family 1 member 2): developmental and epileptic encephalopathy, 41 (OMIM:617105, 1/3)
- ZFHX3 (zinc finger homeobox 3): idiopathic generalized epilepsy 20 (OMIM:621500, 1/8)

Further genes annotated to more specific terms (16):
ADGRV1 CDKN1B CDKN2B CPA6 DNM1 FGF13 GABRD GRIN2A HCN1 KLHL20 MEN1 ODC1 POLG PRRT2 SLC32A1 STX1B

Identifier: HP:0031475
Synonyms: Nonconvulsive status epilepticus
Parent terms: is a Status epilepticus
Child terms with annotated genes: Non-convulsive status epilepticus without coma (21)
